Gene list: Norovirus Hu/GII-4/CGMH25/2010/TW major viral capsid protein (gene: VP1)
Species: Homo sapiens
Database: Enrichr library Virus-Host PPI P-HIPSTer 2020
Set type: human proteins that interact, or are predicted to interact, with a virus or viral protein
Resource: http://phipster.org/

Genes (55):
UBD, YWHAB, KIR3DS1, BRCA1, ARHGEF4, LGALS1, BAG3, B2M, SUMO1, TERF2, PIK3R1, YWHAQ, EP300, PSMB6, LILRB2, CD8A, ERBB2, SQSTM1, SRC, CTNNB1, MSN, RELA, YWHAE, SFN, IGSF8,
TERF1, CDK2, ITGA4, LILRB1, HLA-A, EGFR, GRK2, TARS1, YWHAG, STAT3, TRIM21, FLNA, AP2A1, FN1, NFKB1, STAT1, NPM1, EZR, ATM, VCAM1, GRB2, APP, SUMO2, PFAS, UBC,
YWHAZ, THBS1, CSNK2A1, ERBB3, YWHAH
